Organism: Xenopus tropicalis
Source: Alliance of Genome Resources disease annotations
Evidence codes: IEA electronic annotation

Associated genes (1):
- rp1l1 (retinitis pigmentosa 1 like 1): implicated via orthology, IEA based on RP1L1 (Hsa)

Disease: occult macular dystrophy
A macular degeneration that is characterized by a central cone dysfunction leading to a loss of vision with a normal fundus and normal fluorescein angiography findings.
Identifier: DOID:0050578
Synonyms: OCCULT MACULOPATHY; OCMD; OMD
Parent terms: is a macular degeneration
